microRNA set: AAUUUCU
Species: Arabidopsis thaliana
Database: miEAA, miRBase Seed family mature

microRNAs (1):
ath-miR841b-3p
